Organism: Homo sapiens
Source: miEAA, NPInter precursor

microRNAs (1):
- hsa-mir-29c

microRNA set: NONHSAG034603
